# ZNF428 (zinc finger protein 428)

Organism: Homo sapiens
Source: ChEA3 tissue library, muscle
Content: genes co-expressed with the factor in samples of this tissue

Co-expressed genes (300):
NUDT16L1, NT5C, MCRIP1, MZT2B, LYPLA2, MRPL28, C1orf122, MVB12A, WDR18, NME4, RALY, CACFD1, NELFB, POLR2E, ADCK5, GIPC1, PUF60, TMEM141, RHOT2, PRDX5, PIN1, PGAP3, NAT14, COQ8B, TELO2,
TMEM160, TSEN54, ARF5, SCAND1, PAFAH1B3, SSBP4, CMTM3, NICOL1, HES4, XKR8, HSD17B10, PTDSS2, FLOT2, HNRNPA0, AGAP3, ITPA, B3GALT6, SLC25A6, STRN4, SCAMP5, PAXX, TMEM259, RBM42, TIMM13, CD2BP2,
MLF2, TCF25, ANTKMT, FAAP20, B4GALT2, TPRN, SLC25A39, RHBDD3, CHST10, CYTH2, ITM2C, CHTF8, PDXP, DDX49, EGLN2, ABHD17A, CSK, LAMTOR1, SUPT5H, PGAP6, MED22, CALM3, SMIM1, BCAR1, DPP7,
ATP6AP1, PIGQ, MACROH2A2, TARBP2, EID2, RAB11B, RING1, COL18A1, TM7SF2, KLHDC8B, ZNF513, RPL8, RNASEH2C, R3HDM4, FBLL1, SOX12, LRFN4, ZNF48, NSMF, TMEM129, C8orf82, NR2F6, CDC34, POLD2, DGCR2,
BSG, FUOM, TMEM198, TBCB, PIGS, DNAL4, LRRC14, CPSF1, TEAD2, MTG1, ATG4B, SHC2, RPS19BP1, SSBP3, PPP1CA, PPP2R1A, ATXN7L3, HSPBP1, NELFE, ZNF512B, PYGO2, PLD3, AAMP, COPE, ZNF219,
H1-10, ZNF444, PRKAR1B, APH1A, LSM4, FAAP100, MARCKSL1, MTCH1, UBE2J2, CIB2, SIX5, ISYNA1, PNKD, SPINDOC, NECTIN2, CTXN1, CENPVL3, C19orf25, ACP2, TRAPPC6A, MAGEF1, PHETA1, NME3, NUBP2, DAPK3,
CHMP1A, RHBDD2, YKT6, ATP6V0B, DDA1, SUMO3, TCEA2, SMARCB1, APOE, NKIRAS2, GSTP1, FBXL15, URM1, UBE2I, TADA3, PHF23, ZBTB22, ARHGAP1, BEX4, PPP6R1, BLOC1S4, DBN1, LRRC75B, FBXW9, DNAJC30,
MAGED2, WDR6, GCK, NTHL1, OTUB1, CENPVL1, RP11-141O19.1, OGFOD3, DYNC2I2, SEPHS1, LLGL1, IL11RA, ROGDI, FKBP8, SPOUT1, CHLSN, CSNK1G2, RPUSD1, ZCCHC3, OXLD1, TRIR, PRXL2B, HACL2, RBM10, EXOC7,
LIMD2, PCED1A, SMO, PRMT6, INTS15, MBD3, ALDH16A1, ZNF362, PAK4, PTOV1, AJM1, TEAD3, AGRN, NAXE, ERF, SSNA1, BAK1, TLNRD1, ZSCAN1, USP5, MED29, NSUN5P2, TSEN34, AHCY, GADD45GIP1,
NDUFAF8, MVD, CD320, HMG20B, MMP23B, GTF2H4, C1orf159, DIPK1B, SACK1H, DDR1, DMRTC1B, RTL8A, EDF1, KMT5C, SRP14, RABL6, CNPY3, ZNF821, GGTLC3, MLLT1, CTB-50L17.10, GPR137, SLX9, USP11, PSMC5,
WIZ, BAD, GPSM1, DVL2, FZD2, CADM4, ASPG, DVL3, TMEM185A, RTL8B, ATAD3A, SYCE1L, HAPLN4, ARMCX6, PSKH1, MZT2A, ZNF775, TP53I13, FHIP2B, KCTD17, BBLN, TMEM121, CCAR2, TPGS1, MIR1915HG,
H3-3A, AKT1, RTL5, ZNF837, RTL8C, TRIM28, DKKL1, TAF6, FLYWCH2, DHRS13, CPXM1, SAE1, ERP29, DXO, GORASP1, ARHGAP39, PBX2, PACS1, TSR3, UBE2D2, AP4M1, ASMTL, PATZ1, BCL2L12, PAGR1
